Transcription factor: TRIM16 (tripartite motif containing 16)
Species: Homo sapiens
Database: TFLink, small-scale evidence

Targets (3):
- VIM (vimentin): inferred by curator [TRRUST]; PMID 29087512, 22009481
- E2F1 (E2F transcription factor 1): inferred by curator [TRRUST]; PMID 29087512, 20729920
- DES (desmin): inferred by curator [TRRUST]; PMID 29087512, 22009481
